Organism: Homo sapiens
Source: Harmonizome dataset Pathway Commons Protein-Protein Interactions
Set type: interacting protein
Association: protein-protein associations from low-throughput or high-throughput protein-protein interaction data
Measurement: association by data aggregation

Genes (15):
- CTPS2 (CTP synthase 2)
- NEFL (neurofilament light chain)
- ELAVL1 (ELAV like RNA binding protein 1)
- HSF1 (heat shock transcription factor 1)
- RFC5 (replication factor C subunit 5)
- UBC (ubiquitin C)
- SNTA1 (syntrophin alpha 1)
- LRSAM1 (leucine rich repeat and sterile alpha motif containing 1)
- MTMR12 (myotubularin related protein 12)
- SZRD1 (SUZ RNA binding domain containing 1)
- EHD4 (EH domain containing 4)
- SBF1 (SET binding factor 1)
- XPNPEP1 (X-prolyl aminopeptidase 1)
- HNF4A (hepatocyte nuclear factor 4 alpha)
- PLIN3 (perilipin 3)

Gene set: MTMR2
myotubularin related protein 2. This gene is a member of the myotubularin family of phosphoinositide lipid phosphatases. The encoded protein possesses phosphatase activity towards phosphatidylinositol-3-phosphate and phosphatidylinositol-3,5-bisphosphate. Mutations in this gene are a cause of Charcot-Marie-Tooth disease type 4B, an autosomal recessive demyelinating neuropathy. Alternatively spliced transcript variants encoding multiple isoforms have been found for this gene. [provided by RefSeq, Aug 2011] (NCBI Entrez Gene Database, 8898)
Link: http://www.ncbi.nlm.nih.gov/gene/8898
